iModulon: LexA iModulon
Species: Pseudomonas aeruginosa PAO1
Database: iModulonDB, dataset precise364
Regulator: LexA or GbuR
Function: SOS response for DNA protection and repair
Category: Stress Response
Overlap with the known regulon: precision 67%, recall 56%
Method: independent component analysis of an RNA expression compendium
Expression variance explained: 0.33%

Member genes:
- phzH (PA0051): phenazine-modifying protein [Amino acid transport and metabolism]
- PA0069: hypothetical protein [Replication, recombination and repair]
- PA0671: hypothetical protein [Function unknown]
- PA0922: hypothetical protein
- PA1416: hypothetical protein [Energy production and conversion]
- PA1417: hypothetical protein [Amino acid transport and metabolism]
- PA1418: sodium:solute symport protein [Amino acid transport and metabolism]
- PA1419: transporter [Intracellular trafficking, secretion, and vesicular transport]
- PA1420: hypothetical protein [Function unknown]
- gbuA (PA1421): guanidinobutyrase [Amino acid transport and metabolism]
- PA1466: hypothetical protein [Post-translational modification, protein turnover,and chaperones]
- PA2288: hypothetical protein
- lexA (PA3007): LexA repressor [Transcription]
- PA3008: cell division inhibitor SulA [Cell cycle control, cell division, chromosome partitioning]
- recN (PA4763): DNA repair protein RecN [Replication, recombination and repair]
